# abnormal somite segmentation clock

Organism: Mus musculus
Source: Mouse Genome Informatics, Mammalian Phenotype annotations of single-gene genotypes

anomaly or loss of the oscillatory mechanism governed by periodic shifts in gene expression and operating in the presomitic mesoderm that drives the regular periodicity with which somites are formed in the course of vertebrate segmentation. The total number of somites formed and the periodicity with which they are produced are species-specific parameters (e.g. humans have 33 somites with a somitogenesis period of approximately 6 hours while mice have 65 somites with a period of approximately 2 hours)

Genes whose perturbation gives this phenotype (2):
- Dll3 (delta like canonical Notch ligand 3): Dll3<tm1Rbe>/Dll3<tm1Rbe> PMID:11923214
- Hes7 (hes family bHLH transcription factor 7): Hes7<tm2.1Ybes>/Hes7<tm2.1Ybes> PMID:25248974

Further genes annotated to more specific terms (1):
Nrarp

Identifier: MP:0012669
Parent terms: is a abnormal somite development
Child terms with annotated genes: prolonged somite segmentation clock period (1)
